Organism: Homo sapiens
Source: Gene Ontology annotations
Aspect: biological process
Evidence codes: IEA electronic annotation; TAS traceable author statement

Genes annotated directly (2):
- CHRM1 (cholinergic receptor muscarinic 1): involved in, TAS PMID:2739737
- CREB1 (cAMP responsive element binding protein 1): involved in, IEA

Further genes annotated to more specific terms (30):
- MIR222 (microRNA 222)
- MIR221 (microRNA 221)
- IL1B (interleukin 1 beta)
- TNF (tumor necrosis factor)
- SOX11 (SRY-box transcription factor 11)
- ASCL2 (achaete-scute family bHLH transcription factor 2)
- TSPO (translocator protein)
- MIR125B1 (microRNA 125b-1)
- ABCC8 (ATP binding cassette subfamily C member 8)
- PPP1CC (protein phosphatase 1 catalytic subunit gamma)
- LTA (lymphotoxin alpha)
- NOTCH1 (notch receptor 1)
- LYN (LYN proto-oncogene, Src family tyrosine kinase)
- DICER1 (dicer 1, ribonuclease III)
- E2F1 (E2F transcription factor 1)
- CERS2 (ceramide synthase 2)
- RNF10 (ring finger protein 10)
- IDH2 (isocitrate dehydrogenase (NADP(+)) 2)
- NEGR1 (neuronal growth regulator 1)
- PRKCI (protein kinase C iota)
- IL6 (interleukin 6)
- MIR146A (microRNA 146a)
- SKI (SKI proto-oncogene)
- SLC7A5 (solute carrier family 7 member 5)
- PRKCH (protein kinase C eta)
- MYB (MYB proto-oncogene, transcription factor)
- SOX10 (SRY-box transcription factor 10)
- GFAP (glial fibrillary acidic protein)
- PLAG1 (PLAG1 zinc finger)
- HES1 (hes family bHLH transcription factor 1)

GO term: regulation of glial cell proliferation
Any process that modulates the frequency, rate or extent of glial cell proliferation.
Identifier: GO:0060251
Parent terms: is a regulation of cell population proliferation
Regulates: regulates glial cell proliferation
Child terms with annotated genes: regulation of Schwann cell proliferation (8); positive regulation of glial cell proliferation (17); negative regulation of glial cell proliferation (14)
